Set: T68-Liver Consensus
Species: Rattus norvegicus
Database: Enrichr library MoTrPAC 2023
Set type: genes responding to endurance training in rat tissues
Resource: https://motrpac-data.org/

Genes (275):
Sh2b2, Prpf18, Usp2, Stard4, Foxa3, Pdlim1, Ppargc1b, Slc43a3, Sdc1, mt-Nd1, Itga5, Aadac, Fbxo31, Mt2, Oat, Lpar3, Slc26a2, Slc8b1, Prkab1, Mcm6, Zswim8, Rarres1, Ubap2, Ca14, Lyc2,
Blvrb, AABR07015057.1, Tnfsf10, Rnf144b, Abcg8, Bcap31, Reep6, Cyp51, Cyp2b2, Mcf2l, Mk1, Cyp2a3, Fabp1, Ccnd1, Angptl3, Ccdc146, Ahsa1, Albfm1, Igf1, Mthfd1, Cyp27a1, Apmap, Hsph1, Pkdcc, Tstd1,
Slc6a13, Susd6, Mt2-ps1, Vxn, mt-Nd2, Entpd5, Sesn2, Prrg4, Ccl5, Mapk4, Lss, Dpp7, Socs2, Mboat7, Tepsin, Elovl2, Slc12a3, Fads1, Por, Cyp17a1, Inhbc, Aqp9, Atp1a1, Cyp4a2, Nfil3,
Spp2, Crot, G6pc1, Selenop, Il17rb, Tmem37, Fn1, Fdps, Rapgef4, Aldh1b1, Asah2, Net1, Lcp1, mt-Atp6, Ptgr1, Hspb1, Selenow, H6pd, Id2, Enpp3, Gpnmb, Zfp68, Ldha, Ca2, Lilrb3,
Fdft1, Cyp7b1, Abhd2, Aldh1l1, Ftl1, Hk3, Mal2, Kif21a, Gpr158, Sqle, Hsc70-ps1, Cyp4f39, Ndst1, Il17rd, Amacr, Cltb, Chid1, Arl5b, Slc2a1, Ankrd40, Enpep, Kcnb1, Fkbp4, Chd3, Gstp3,
Dsp, Apoc2, Spata2L, Spink1l, Fndc5, Rarres2, Nkx1-2, Hirip3, Xbp1, Atxn1l, Habp2, Ccng2, Hmox1, Kifc3, Cd151, Rad54l2, Egln3, Synpo, Ddi2, Abcc8, C4a, Serpina6, Insc, Rabep1, Mki67,
Pilra, Vasn, Smim12, Hsd17b7, Spsb4, Crem, Gclm, Pdk2, Tm7sf2, Ifi27l2a, Cpa3, Btd, AABR07065602.1, AABR07015081.2, Lrtm2, Gckr, Stip1, Pcsk6, Il13ra1-ps1, Dio1, Natd1, Igh-6, Sptssa, Aldh1l2, Mvk,
Idi1, Cdh13, Nudt8, Parp9, Dhcr7, Gria3, Ttr, Elovl5, Msmo1, Apoa1, Txn1, G6pd, Erg28, Bhlha15, Slc20a1, Scpep1, Pea15, Pdlim2, Loxl4, Ets2, Gfra3, Slc25a33, Cyb5r3, Tpst1, Ubald1,
AABR07048436.1, AC098459.1, Lbp, Golim4, Ak4, Hspa8, mt-Nd3, Agt, Slc34a2, Ldhal1, Ugp2, R3hdm1, Slc16a10, Kcnk5, mt-Nd5, Map4k2, Exph5, Arhgef3, Ltc4s, Tbc1d23, Nrg4, Mideas, AABR07002775.1, Slc1a6, Dtx3l,
Hsp90ab1, Ikbke, Lonrf3, Cd63, Adam19, Kcnn2, Cryab, Efcab6, Acox3, P4ha2, Glyat, Eif4ebp3, Sts, Abhd13, Cps1, Ugt2a3, Btg2, C4b, Nfyb, Hspb8, Epha3, Dot1l, Wfdc2, Ccdc126, Nfe2,
Nfix, Cyp4f5, Cd302, Atoh8, Nrep, Slc6a8, Cxcl9, Rxra, Nnmt, Enpp5, Bltp1, Psma6, Rhbg, Pgpep1, Hal, Slc27a5, Gk, Acsf2, Fas, Cd276, mt-Nd6, Rhobtb1, Reep5, Bst2, Tm4sf4
